Curated Gene Ontology annotations of one organism
Evidence codes: EXP inferred from experiment

extracellular region (cellular component, GO:0005576)
- P0DQN2 (Beta/mu-theraphotoxin-Pe1b): located in, EXP PMID:32511987
- P0DQN1 (Beta/mu-theraphotoxin-Pe1a): located in, EXP PMID:32511987

Organism: Phormingochilus everetti
